Organism: Homo sapiens
Source: Enrichr library Rummagene signatures
Set type: gene sets mined from supplementary tables of open-access papers
Resource: https://rummagene.com/

Labelled down (49):
- ABR (ABR activator of RhoGEF and GTPase)
- ANP32A (acidic nuclear phosphoprotein 32 family member A)
- ANP32CP (acidic nuclear phosphoprotein 32 family member C, pseudogene)
- ARPC1B (actin related protein 2/3 complex subunit 1B)
- ATP2B4 (ATPase plasma membrane Ca2+ transporting 4)
- BLTP2 (bridge-like lipid transfer protein family member 2)
- CAPNS1 (calpain small subunit 1)
- CCDC92 (coiled-coil domain containing 92)
- CD99 (CD99 molecule (Xg blood group))
- CERK (ceramide kinase)
- CLIC1 (CLIC family member 1)
- CSK (C-terminal Src kinase)
- CSTB (cystatin B)
- CTSB (cathepsin B)
- DEXI (Dexi homolog)
- DSTN (destrin, actin depolymerizing factor)
- EIF4B (eukaryotic translation initiation factor 4B)
- ENO2 (enolase 2)
- GCLM (glutamate-cysteine ligase modifier subunit)
- GNPTAB (N-acetylglucosamine-1-phosphate transferase subunits alpha and beta)
- HSPA1A (heat shock protein family A (Hsp70) member 1A)
- HSPA8 (heat shock protein family A (Hsp70) member 8)
- IFITM1 (interferon induced transmembrane protein 1)
- IFITM2 (interferon induced transmembrane protein 2)
- IFITM3 (interferon induced transmembrane protein 3)
- KDM1A (lysine demethylase 1A)
- LPCAT1 (lysophosphatidylcholine acyltransferase 1)
- LPCAT4 (lysophosphatidylcholine acyltransferase 4)
- LY6E (lymphocyte antigen 6 family member E)
- MAZ (MYC associated zinc finger protein)
- MPRIP (myosin phosphatase Rho interacting protein)
- MPST (mercaptopyruvate sulfurtransferase)
- MVP (major vault protein)
- MYD88 (MYD88 innate immune signal transduction adaptor)
- NCK2 (NCK adaptor protein 2)
- PBXIP1 (PBX homeobox interacting protein 1)
- PDLIM2 (PDZ and LIM domain 2)
- PEBP1 (phosphatidylethanolamine binding protein 1)
- S100A11 (S100 calcium binding protein A11)
- SIGIRR (single Ig and TIR domain containing)
- SLC61A1 (solute carrier family 61 member 1)
- TBC1D2B (TBC1 domain family member 2B)
- TBCB (tubulin folding cofactor B)
- TBL1X (transducin beta like 1 X-linked)
- TBL1Y (transducin beta like 1 Y-linked)
- TPI1 (triosephosphate isomerase 1)
- TWF1 (twinfilin actin binding protein 1)
- UBL4A (ubiquitin like 4A)
- ZMYND8 (zinc finger MYND-type containing 8)

Set: PMC8438179-DataSheet2.xlsx-Nar Down NeuroCoV IIH TcMeta-Unnamed 1
Study: PMC8438179
